GO term: dolichol-linked oligosaccharide biosynthetic process
Species: Homo sapiens
Database: Gene Ontology annotations
Description: The chemical reactions and pathways resulting in the formation of dolichol-linked oligosaccharide, usually by a stepwise addition of glycosyl chains to endoplasmic reticulum membrane-bound dolichol-P.
Identifier: GO:0006488
Synonyms: dolichol-linked oligosaccharide anabolism; dolichol-linked oligosaccharide biosynthesis; dolichol-linked oligosaccharide formation; dolichol-linked oligosaccharide synthesis; N-linked glycan precursor biosynthesis; N-linked glycan precursor biosynthetic process
Parent terms: is a carbohydrate derivative biosynthetic process; part of protein N-linked glycosylation
Child terms with annotated genes: dolichyl diphosphate biosynthetic process (2)
Aspect: biological process
Evidence codes: IBA biological aspect of ancestor; IDA direct assay; IEA electronic annotation; IGI genetic interaction; IMP mutant phenotype; TAS traceable author statement

Genes annotated directly (20):
- ALG1 (ALG1 chitobiosyldiphosphodolichol beta-mannosyltransferase): involved in, IDA PMID:14973778; TAS
- ALG10 (ALG10 alpha-1,2-glucosyltransferase): involved in, IEA
- ALG10B (ALG10 alpha-1,2-glucosyltransferase B): involved in, IGI with UniProtKB:P50076 PMID:20950623; IEA
- ALG11 (ALG11 alpha-1,2-mannosyltransferase): involved in, IMP PMID:20080937; IBA
- ALG12 (ALG12 alpha-1,6-mannosyltransferase): acts upstream of or within, IDA PMID:11983712 | involved in, IMP PMID:11983712; IMP PMID:12093361; TAS
- ALG13 (ALG13 UDP-N-acetylglucosaminyltransferase subunit): involved in, IMP PMID:22492991; IEA
- ALG14 (ALG14 UDP-N-acetylglucosaminyltransferase subunit): involved in, IDA PMID:36200043; IEA; IBA
- ALG2 (ALG2 alpha-1,3/1,6-mannosyltransferase): involved in, IGI with UniProtKB:P43636 (occurs in endoplasmic reticulum) PMID:12684507; IDA PMID:35136180; TAS; IBA
- ALG3 (ALG3 alpha-1,3- mannosyltransferase): involved in, IDA PMID:10581255; TAS
- ALG5 (ALG5 dolichyl-phosphate beta-glucosyltransferase): involved in, IMP PMID:10359825; IBA
- ALG6 (ALG6 alpha-1,3-glucosyltransferase): involved in, IMP PMID:10359825; IMP PMID:25792706; TAS; IBA
- ALG8 (ALG8 alpha-1,3-glucosyltransferase): involved in, IMP PMID:12480927; IMP PMID:15235028; TAS; IBA
- ALG9 (ALG9 alpha-1,2-mannosyltransferase): involved in, IGI with UniProtKB:P53868 PMID:15148656; IGI with UniProtKB:P53868 PMID:15945070; TAS
- DPAGT1 (dolichyl-phosphate N-acetylglucosaminephosphotransferase 1): involved in, IDA PMID:29459785; TAS; IEA
- DPM1 (dolichyl-phosphate mannosyltransferase subunit 1, catalytic): involved in, TAS; IBA
- DPM2 (dolichyl-phosphate mannosyltransferase subunit 2, regulatory): involved in, IBA
- DPM3 (dolichyl-phosphate mannosyltransferase subunit 3, regulatory): involved in, IBA
- MPDU1 (mannose-P-dolichol utilization defect 1): involved in, TAS PMID:11733564
- RFT1 (RFT1 glycolipid translocator homolog): involved in, IMP PMID:18313027; IEA
- SRD5A3 (steroid 5 alpha-reductase 3): involved in, IBA; IEA

Further genes annotated to more specific terms (2):
DHDDS NUS1
